# DNA replication origin binding (GO:0003688)

Organism: Mus musculus
Source: miEAA, GO Annotations indirect mature

microRNAs (28):
mmu-miR-294-3p, mmu-miR-804, mmu-miR-1a-3p, mmu-miR-6344, mmu-miR-3089-5p, mmu-miR-5101, mmu-miR-706, mmu-miR-3105-3p, mmu-miR-6951-3p, mmu-miR-302a-3p, mmu-miR-302b-3p, mmu-miR-302d-3p, mmu-miR-1195, mmu-miR-7116-3p, mmu-miR-3082-5p, mmu-miR-883b-5p, mmu-miR-24-3p, mmu-miR-295-3p, mmu-miR-1896, mmu-miR-1983, mmu-miR-684, mmu-miR-105, mmu-miR-212-5p, mmu-miR-206-3p, mmu-miR-133a-3p,
mmu-miR-412-3p, mmu-miR-297a-5p, mmu-miR-291a-3p
